abnormal susceptibility to infection induced morbidity/mortality
Mus musculus, Mouse Genome Informatics, Mammalian Phenotype annotations of single-gene genotypes

differences from the expected moribund state caused by a pathogenic invasion or from components of or toxins produced by pathogens

Identifier: MP:0009785
Synonyms: abnormal infection induced morbidity/mortality; abnormal sensitivity to infection induced morbidity/mortality; altered susceptibility to infection induced morbidity/mortality
Parent terms: is a abnormal induced morbidity/mortality; is a abnormal susceptibility to infection
Child terms with annotated genes: decreased susceptibility to infection induced morbidity/mortality (104); increased susceptibility to infection induced morbidity/mortality (185)

Genes whose perturbation gives this phenotype (1):
- Mpeg1 (macrophage expressed gene 1): Mpeg1<tm1Pod>/Mpeg1<+> PMID:26418746; Mpeg1<tm1Pod>/Mpeg1<tm1Pod> PMID:26418746

Further genes annotated to more specific terms (265):
Nfkb1, Cyld, Il6, Zfp292, Siglech, Il36g, Lrrc8e, Trim41, Ifng, Il23a, Ube2s, Il22, Gsdmd, Aim2, Agbl5, Sertad3, Ifitm3, Zfyve1, Cyrib, Copg1, Khsrp, Ifit1, Il6ra, Morrbid, Foxn1,
Il17re, Tfeb, Tfpi2, Pias1, Snrnp40, Vtcn1, Trim65, Cd274, Ccr1, Ank1, Fpr1, Tnfrsf10b, Tbk1, Tlr4, Trim13, Rorc, Kctd9, Adamdec1, Nos3, Pglyrp1, Pklr, Zup1, Rigi, Lif, Dhx58,
Usp49, Lta, Ptgdr, Gpr15, Pla2g7, Pgap4, Cd1d1, Il13, carmelo, Rnf144b, Gbp2b, Il1b, Lst1, Sp140, Il12b, Socs1, Il27, Usp20, Rnf144a, Rnf122, Ltb, Igdcc4, Tnf, Plekha7, Rtp4,
Stat2, Camp, Jak3, Muc5b, Cxcl5, Olah, Gucy2c, Flt3, Nlrp9b, Rag2, Trim40, Psmb10, Nod2, Mavs, Ifngr1, Uggt1, Selenok, Tnfsf10, Ncoa3, Hamp, Diaph1, Trim38, Nfkbia, Tmprss2, U90926,
Rnf123, Nkg7, Sdc1, Kcnj8, Fcna, Gsdma, Fbxo7, Ceacam1, Marchf2, Cftr, Cd200r1, Zcchc3, Stat4, Trim25, Clec4n, Ccdc50, Terf2ip, Bpgm, Marchf5, Tap1, Fcmr, Ddx60, Neurl3, Ifi35, Socs4,
Slc38a8, Irf7, Ccr2, Pilra, Snx8, Xaf1, Pla2g2d, Egfr, Hcfc2, Mrc1, Cxcr4, Ythdf3, Fcnb, Cd36, Hectd3, Elane, AW112010, Trpm2, Yod1, Batf2, Mycl, Fut2b, Il17a, Tlr3, Tmem268,
Aqp4, Adh5, Trim14, Gbp2, Marchf3, Cgas, S100a9, Ifnar1, Slc29a3, Cxcr3, Mir146, Cx3cr1, Trim29, Aicda, Adgre5, Icam1, Sfn, Casp12, Cimap2, Bpifa1, Gbp7, Tnfrsf1a, Ptpn6, Ncr1, Clec12a,
Lsm3, Cr2, Clec4d, Gpr108, Trpv2, C3, Spp1, Dpp4, Ace2, Cxcr2, Ucp2, Sarm1, N4bp1, Tlr9, Il4, Plekhm2, Otud7b, Serpinb1a, Muc4, Fibcd1, Btk, Cd47, Plat, Lao1, Peli3,
Pilrb1, Rdur, Ubl7, Prf1, Agbl4, C4b, Hmox1, Antxr2, Ifit2, Stk38, Trim8, Ticam1, Slamf6, Ccl2, Cd14, Havcr2, B2m, Mmp9, Il34, Ctsg, Sros1, Mapkapk2, Gt(ROSA)26Sor, Usp15, Oasl1,
Trim35, Tyk2, Ccdc88b, Nfkbib, Nmi, Klra8, Lrrc55os, Pglyrp2, Irgm2, Fgl2, Hrh1, Usp18, Jchain, Stat1, Tlr2, Slfn2, Ash1l, Cd1, Il1r1, Cd209b, Otud3, Cav1, Usp21, Thop1, Sting1,
Nlrp6, Coq6, Nlrc4, Zdhhc1, Apcs, Klrk1, Ebi3, Msr1, Zc3h7ait, Myd88, Rnf115, Rhbdf2, Serpine1, Il15, Cblif
